Organism: Mus musculus
Source: Rat Genome Database disease ontology annotations
Evidence codes: ISO sequence orthology

Shown not to apply (4):
- Esr1 (estrogen receptor 1 (alpha)): no association, ISO PMID:19884274
- Esr2 (estrogen receptor 2 (beta)): no association, ISO PMID:19884274
- Il4 (interleukin 4): no association, ISO PMID:20219689
- Il4ra (interleukin 4 receptor, alpha): no association, ISO PMID:20219689

Disease: Hand Osteoarthritis
Identifier: DOID:9005040
Synonyms: Degenerative joint disease of hand; Osteoarthritis - hand joint; Osteoarthrosis of hand
Parent terms: is a osteoarthritis
